# respiratory system development

Organism: Rattus norvegicus
Source: Gene Ontology annotations
Aspect: biological process
Evidence codes: IEA electronic annotation; ISO sequence orthology; ISS sequence or structural similarity

The progression of the respiratory system over time from its formation to its mature structure. The respiratory system carries out respiratory gaseous exchange.

Genes annotated directly (3):
- Phox2b (paired-like homeobox 2b): involved in, ISO
- Tcf21 (transcription factor 21): acts upstream of or within, ISO | involved in, ISS
- Tgfb1 (transforming growth factor, beta 1): involved in, IEA

Genes annotated directly: acts upstream of or within, ISO (9):
- Speg (striated muscle enriched protein kinase)
- Spef2 (sperm flagellar and cilia associated 2)
- Smpd3 (sphingomyelin phosphodiesterase 3)
- Gstcd (glutathione S-transferase, C-terminal domain containing)
- Spry2 (sprouty RTK signaling antagonist 2)
- Wdpcp (WD repeat containing planar cell polarity effector)
- Cfc1 (cryptic, EGF-CFC family member 1)
- Fgf10 (fibroblast growth factor 10)
- Mnx1 (motor neuron and pancreas homeobox 1)

Further genes annotated to more specific terms (300):
Vangl2, Cftr, Lta4h, Lama5, Sftpd, Hesx1, Hmgcs2, Ass1, Fgfr4, Fgf1, Flvcr2, Acvr2b, Mir17, Lrp6, Tab1, Abca12, Chd7, Gng8, Flt4, Fgfr3, Eda, Tmem67, Esrp2, Mir20a, Map2k1,
Hnrnpa2b1, Bag6, Notch1, Plod3, Gli1, Gh1, Mir19b1, Gpc3, Dlx5, Mme, Aard, Sparc, Mycn, Ptk7, Rpgrip1l, Gli3, Pkd1, Epas1, Ep300, Mosmo, Heg1, Asl, Chi3l1, Mecp2, Il18,
Disp1, Mir19b2, Pdpn, Tmem38b, Wnt5a, Crh, Foxf1, Mir106a, Gli2, Atxn1l, Tgfbr2, Lhx3, Psen2, Igfbp5, Slfn4, Eva1a, Mir18a, Fgf8, Gata6, Tbx5, Sim2, Hps1, Mir19a, Spdef, Slc23a1,
Rpl13a, Foxp1, Nfib, Pitx2, Ncor2, Fgfr2, Hipk2, Pdgfra, Tbx2, Foxa1, Foxp2, Srebf1, Tgfbr1, Fndc3b, Ccn2, Phf14, Col6a1, Shh, Ift88, Man1a2, Fbn1, Tns3, Bmpr2, Fgfrl1, Mgp,
Foxj1, Rara, Hydin, Kcnab1, Ski, Eif4e, Selenon, Fgf18, Sox2, Edn2, Map2k2, Stra6, Spry1, Hmga1, Smad2, Fzd1, Hs6st1, Lif, Thrb, Foxa2, Foxp4, Hhex, Hoxa5, Anxa2, Nodal,
Sox9, Ap3b1, Pou2f1, Wnt7b, Ano1, Tshz3, Hnrnpk, Sav1, Ctnnb1, Fgf2, Nkiras2, Ggcx, Tgfb3, Ywhaz, Cebpa, Smchd1, Lox, Ascl1, Nkx2-8, Dnaaf3, Cyp1a2, Mmp12, Rbp4, Bloc1s6, Tnc,
Ccdc39, Rxfp1, Ift25, Creb1, Cux1, Col3a1, Ager, Mapk3, Dnaaf1, Dicer1, Rdh10, Timeless, Six4, Dppa4, Sp1, Crispld2, Ptges3, Sp3, Celsr1, Vegfa, Nos3, Nkiras1, Nphp3, Tbx4, Prox1,
Nkx2-1, Hif1a, Pkdcc, Rbpj, Thra, Esrp1, Tmtc3, Tgfb2, Wnt11, Tmbim6, Fstl3, Tnrc6c, Hikeshi, Pthlh, Ext1, Fgf7, Pgr, Muc19, Mir92a2, Slc7a11, Eif4ebp1, Agr2, Pdgfa, Hmga2, Ptn,
Ace, Cic, Casp1, Wt1, Arg1, Asah1, Grhl2, Clcn2, Wnt2, Ppp1ca, Fuz, Zic3, Msc, Fgfr1, Ccdc40, Rida, Myocd, Myt1, Hmgb1, Fosl2, Pde4d, Fkrp, Adamtsl2, Atp7a, Sox11,
Id1, Dspp, Atxn1, Lef1, Dag1, Rspo2, Kdr, Odad4, Igf1, Dlg5, Hnrnpa1, Man2a1, Eif4g1, Rcn3, Dppa2, Fgf9, Fbxw7, Jmjd6, Hsd11b1, Ctsz, Adamts2, Six1, Arg2, Edaradd, Rc3h2,
Zfpm2, Rarg, Lama1, Cldn18, Srf, Msx1, Stk40, Errfi1, Dhcr7, Aldh1a3, Egfr, Yap1, Itgb6, Bmpr1a, Nr3c1, Nog, Asz1, Mapk8ip3, Aldh1a2, Hes1, Mir92a1, Tulp3, Hhip, Ccbe1, Bmp4,
Bmp2, Pdgfrb, Wfdc2, Mapk1, Ltbp3, Ctsh, Ada, Rbbp9, Lipa, Abca3, Cmtm6, Klf2, Aimp2, Cp, Rab3a, Mmp14, Asxl1, Elk1, Loxl3, Itga3, Kras, Phex, Gata4, Dbn1, Hopx

Identifier: GO:0060541
Parent terms: is a system development; is a animal gross anatomical part developmental process
Child terms with annotated genes: lung development (275); nose development (16); bronchus development (11); trachea development (22); diaphragm development (12); larynx development (3)
